Compound: HMG-COA REDUCTASE INHIBITOR
Species: Homo sapiens
Database: DGIdb

Targets (4):
- HMGCR (3-hydroxy-3-methylglutaryl-CoA reductase): TTD
- IL6 (interleukin 6): NCI
- LDLR (low density lipoprotein receptor): NCI
- MAPK14 (mitogen-activated protein kinase 14): NCI
